Organism: Homo sapiens
Source: Harmonizome dataset GeneSigDB Published Gene Signatures
Set type: PubMedID
Association: gene-PubMedID associations by PubMedID of publication reporting gene signature
Measurement: association by data aggregation

Genes (46):
DIRAS3, CLIC2, RHD, MYL4, SLC2A1, TAL1, TSPAN5, PBX1, LGALS1, PFDN4, MAMLD1, PLS3, SNORA41, ST7, PTPRC, SPTB, RHCE, DMTN, ISCA1, COL1A2, ACKR1, SELENBP1, COLGALT2, COX7A2L, EMP3,
XK, OPTN, ABCG2, EPOR, CORO1A, UCHL1, TMSB15A, ATP1B2, PFN2, TMCC2, ANK3, MAPK8IP1, PLOD2, PROS1, TRIM58, STX4, CDC42BPA, STK17A, TOMM7, GCLC, HDGF

Set: 16597596-TableS1-2
Study: PMID:16597596
Link: http://genesigdb.org/genesigdb/signaturedetail.jsp?signatureId=16597596-TableS1-2
